Organism: Homo sapiens
Source: Enrichr library Enrichr Users Contributed Lists 2020
Set type: gene lists contributed by users
Resource: https://maayanlab.cloud/Enrichr

Genes (20):
MMP9, TLR4, HCAR2, CXCR1, SLPI, CXCR2, FPR1, PTAFR, MGAM, IL1R2, TREM1, FCGR3A, CLEC4E, HCAR3, TLR2, AQP9, QPCT, TNFAIP6, LRG1, FCGR3B

Set: predict TF
